# Csnk1g3

Organism: Mus musculus
Source: miEAA, miRTarBase mature

microRNAs (9):
- mmu-miR-1b-5p
- mmu-miR-335-3p
- mmu-miR-340-5p
- mmu-miR-362-5p
- mmu-miR-466b-3p
- mmu-miR-466c-3p
- mmu-miR-466m-3p
- mmu-miR-466o-3p
- mmu-miR-466p-3p
